Disease: pulmonary edema
Species: Mus musculus
Database: Alliance of Genome Resources disease annotations
Description: A respiratory failure that is characterized by the accumulation of fluid in the lung tissues causing disturbance of the gas exchange that may lead to respiratory failure.
Identifier: DOID:11396
Synonyms: Pulmonary Edemas; Wet Lung; Wet Lungs
Parent terms: is a respiratory failure
Evidence codes: IEA electronic annotation

Associated genes (14):
- Ada (adenosine deaminase): implicated via orthology, IEA based on Ada (Rno)
- Vegfa (vascular endothelial growth factor A): implicated via orthology, IEA based on Vegfa (Rno)
- Sgms1 (sphingomyelin synthase 1): marker via orthology, IEA based on Sgms1 (Rno)
- Il33 (interleukin 33): marker via orthology, IEA based on IL33 (Hsa)
- Sftpa1 (surfactant associated protein A1): implicated via orthology, IEA based on SFTPA1 (Hsa)
- Nos3 (nitric oxide synthase 3, endothelial cell): marker via orthology, IEA based on Nos3 (Rno)
- Nos2 (nitric oxide synthase 2, inducible): marker via orthology, IEA based on Nos2 (Rno)
- Alox5 (arachidonate 5-lipoxygenase): implicated via orthology, IEA based on Alox5 (Rno)
- Tgfb1 (transforming growth factor, beta 1): marker via orthology, IEA based on TGFB1 (Hsa)
- Agt (angiotensinogen): implicated via orthology, IEA based on AGT (Hsa)
- Adrb2 (adrenergic receptor, beta 2): implicated via orthology, IEA based on ADRB2 (Hsa), Adrb2 (Rno)
- Tnf (tumor necrosis factor): marker via orthology, IEA based on TNF (Hsa)
- Ccl2 (C-C motif chemokine ligand 2): marker via orthology, IEA based on Ccl2 (Rno)
- Il13 (interleukin 13): implicated via orthology, IEA based on IL13 (Hsa)
